# GO0060429 epithelium development

Organism: Homo sapiens
Source: miEAA, miRWalk GO mature

microRNAs (15):
hsa-miR-1-3p, hsa-miR-124-3p, hsa-miR-138-5p, hsa-miR-148b-3p, hsa-miR-181a-5p, hsa-miR-182-5p, hsa-miR-197-3p, hsa-miR-203a-3p, hsa-miR-204-5p, hsa-miR-26b-5p, hsa-miR-30b-5p, hsa-miR-545-3p, hsa-miR-630, hsa-miR-744-5p, hsa-miR-9-5p
